negative regulation of actin filament bundle assembly
Homo sapiens, Gene Ontology annotations

Any process that stops, prevents, or reduces the frequency, rate or extent of the assembly of actin filament bundles.

Identifier: GO:0032232
Synonyms: down regulation of actin filament bundle formation; down-regulation of actin filament bundle formation; downregulation of actin filament bundle formation
Parent terms: is a regulation of actin filament bundle assembly; is a negative regulation of cytoskeleton organization; is a negative regulation of supramolecular fiber organization
Regulates: negatively regulates actin filament bundle assembly
Child terms with annotated genes: negative regulation of stress fiber assembly (30)
Aspect: biological process
Evidence codes: IDA direct assay; IEA electronic annotation; IMP mutant phenotype; ISS sequence or structural similarity

Genes annotated directly (6):
- CFL1 (cofilin 1): involved in, IEA
- PFN1 (profilin 1): involved in, IMP PMID:23153535
- PRKN (parkin RBR E3 ubiquitin protein ligase): involved in, IDA PMID:17512523
- RAB40B (RAB40B, member RAS oncogene family): involved in, IMP PMID:33999101
- SHANK1 (SH3 and multiple ankyrin repeat domains 1): involved in, ISS
- SHANK3 (SH3 and multiple ankyrin repeat domains 3): involved in, ISS

Further genes annotated to more specific terms (29):
ARAP1, ARHGAP28, ARHGAP6, ARHGEF18, CGNL1, CLASP1, CLASP2, DLC1, F11R, INPP5K, MIR138-1, MIR149, MIR20A, MIR21, MYOC, OAZ3, PAK2, PHLDB2, PIK3R1, PPFIA1, RHPN1, RHPN2, RHPN2P1, S1PR1, TACSTD2,
TJP1, TMEFF2, WAS, WASF2
